PMC2559887__F2
Homo sapiens, Harmonizome dataset PFOCR Pathway Figure Associations 2023

Ingenuity pathway analysis on AP-1 related gene network (Pathway Figure Optical Character Recognition, )

Study: PMC2559887
Link: https://pfocr.wikipathways.org/figures/PMC2559887__F2.html
Set type: pathway

Genes (20):
- ARHGEF3 (Rho guanine nucleotide exchange factor 3)
- BTG2 (BTG anti-proliferation factor 2)
- COX7C (cytochrome c oxidase subunit 7C)
- COX8A (cytochrome c oxidase subunit 8A)
- DNMBP (dynamin binding protein)
- GNE (glucosamine (UDP-N-acetyl)-2-epimerase/N-acetylmannosamine kinase)
- ICAM3 (intercellular adhesion molecule 3)
- ID2 (inhibitor of DNA binding 2)
- IL6 (interleukin 6)
- JUND (JunD proto-oncogene, AP-1 transcription factor subunit)
- KLK2 (kallikrein related peptidase 2)
- KLK3 (kallikrein related peptidase 3)
- KRT18 (keratin 18)
- MCL1 (MCL1 apoptosis regulator, BCL2 family member)
- MIF (macrophage migration inhibitory factor)
- PDLIM5 (PDZ and LIM domain 5)
- RHOT1 (ras homolog family member T1)
- SOD2 (superoxide dismutase 2)
- SPDEF (SAM pointed domain containing ETS transcription factor)
- UNK (unk zinc finger)
